Organism: Homo sapiens
Source: Enrichr library Rare Diseases AutoRIF ARCHS4 Predictions
Set type: genes associated with a disease
Resource: https://amp.pharm.mssm.edu/geneshot/

Genes (200):
A1CF A2M ABCC2 ABCG5 ABCG8 ACO1 ACOX2 ACP4 ACSM2A ACSM2B ACSM5 ACSS3 ADAMTS2 ADH6 AGT AGXT AHSG AJM1 ALB ALDH4A1 AMBP ANG ANGPTL3 ANXA5 APOA2
APOA5 APOB APOC1 APOC2 APOC3 APOC4-APOC2 APOH APOM ARHGDIA ASGR1 ASGR2 BAAT BEST1 BHMT2 C1R C1S C2 C3 C4A C4B_2 C5 C8A CALD1 CALU CAVIN3
CCN2 CD151 CFB CFI CIMAP1A CKAP4 CLMP COL27A1 CP CPB2 CRLF1 CYB5R3 CYP2C9 CYP8B1 DMPK E4F1 EFEMP2 EHD2 EHHADH ENTPD5 EVA1A F10 F11 F2 F5
F7 FAM114A1 FGA FGB FGG FGL1 FKBP10 FKBP9 FMO5 FN1 FNDC3B FTCD FZR1 G6PC1 GCKR GJB1 GPC3 GSTT1 H6PD HAO1 HEXIM1 HGD HGFAC HNF4A HNMT
HPD HPN HPR HPX HRG HSD3B7 HYAL1 IGFBP1 INHBC ITGB1 ITGB5 ITGBL1 ITIH1 ITIH2 ITIH3 ITIH4 KAZALD1 KDELR2 KDELR3 KLB KNG1 LAMB2 LAMC1 LMNA LTBP2
MAT1A MLXIPL MST1 MST1P2 MXRA8 NID1 NR1H4 NTN3 OAF OR6L2P ORM1 ORM2 OSMR PAH PARVA PCSK6 PEX39 PLA2G12B PLG PLOD1 PLOD2 POR PPIC PROC PRODH2
PROS1 PTGR1 PVR PXDC1 RBP4 RCE1 RHOC RNF128 RP11-903H12.5 RRBP1 RTEL1-TNFRSF6B SAA4 SEC16B SEC23A SEMA4G SERPINA1 SERPINA11 SERPINA4 SERPINA5 SERPINA7 SERPINC1 SERPIND1 SERPINF1 SERPINF2 SERPING1
SH3PXD2A SLC12A4 SLC13A5 SLC22A1 SLC22A7 SLC2A2 SLC38A3 SLC39A14 SLCO1B1 SMLR1 SSC5D SYDE1 TF TIGD5 TM4SF5 TNFRSF12A TRAM2 UGT1A4 UGT2B10 UGT2B4 UGT2B7 VASN VTN WFIKKN1 ZNF446

Gene list: Keutel syndrome
